# OLIG3 (oligodendrocyte transcription factor 3)

Organism: Homo sapiens
Source: ChEA3 tissue library, heart
Content: genes co-expressed with the factor in samples of this tissue

Co-expressed genes (300):
GNRH2, DUSP9, APOC3, EPO, AHSG, RBP2, SOAT2, PRODH2, TMEM82, SLC39A5, DIO3, SERPINF2, APOA1, APOA4, LINGO1, CHST13, ASGR1, PDYN, AFP, ANGPTL6, GOLT1A, APOA5, DPEP1, RBP3, SERPINA6,
LIPC, TMPRSS6, GSTA1, C2orf72, SLC17A2, SERPINA1, LRFN2, F12, FGG, ABCG8, LHX2, FABP1, FGB, POU4F1, CRMP1, NR1H4, PDX1, SFRP2, PCDHB5, SERPIND1, B4GALNT4, URAD, PSD, CREB3L3, RP11-371A22.1,
ACY3, SLC13A5, DLK1, ITIH2, ADAMTS19, VCX3A, ASCL1, EPS8L3, GDF10, LAMC3, FAM3B, AMBP, KIRREL2, LY6H, C8A, SLC44A4, ENO1, SLC6A3, APOA2, CAMSAP3, RP11-174O3.1, TUBB8, SSTR3, MAGEA2, SLC2A1,
TDO2, CENPVL1, RP11-141O19.1, FGFR4, RBP4, GPC3, AC243734.1, LRRC61, FAAH2, GJB1, F7, FAAH, NF1P8, NR1I2, FGA, RPL3P2, SERPINA5, PCSK9, NPM1P50, CRYGD, CYP2A13, SOWAHA, TRH, NPW, CYP2W1,
GLDC, PRR15L, CA11, DQX1, NEFL, DKKL1, PNLIPRP2, AKR1D1, RP11-404G16.2, AMN, NLRP2, JPH4, ASPNAT, SERPINC1, ASGR2, ARHGEF16, STRA6, EPS8L1, GLP2R, TF, TUBB4A, TUBB8B, PHYHIPL, CTD-2105E13.6, RBM46,
SULT2A1, NAT8B, DCAF12L1, RP11-350D17.3, RP11-395P16.1, NF1P10, LRFN1, DMRTC1B, KLK8, EEF1GP1, IGF2, KISS1R, AACSP1, COLEC11, TRIM15, NELL1, SHH, ZNF511-PRAP1, NME8, NPHS1, CLDN6, NGFR, CRISP2, RPS2, REC8,
GAPDH, MEIOB, FMO1, MAGEA4, VN1R51P, MAGEA2B, MAGEL2, ENPP7, OTC, GRIN2D, ADAM2, HTR2C, ORM1, KNDC1, SLC5A12, GAST, NPC1L1, RNF183, DIO1, RP4-765C7.2, RP11-3L10.3, GAPDHP74, RP11-393M18.5, SERPINE3, FETUB,
ENTPD8, KB-1683C8.1, QPRT, CDX2, AC009413.2, RP11-389O22.4, RPL29P2, GPRIN2, MED15P8, VSIG10L, MYCN, PKLR, PRR5, FA2H, HTR6, CPZ, KCNQ2, MFSD6L, AC104131.1, RPL7AP66, CALN1, ESRP2, EFNB3, PCDHB2, HMGB3,
ALDOAP2, HNRNPA1P69, SULT4A1, TMEM235, LCN9, TMEM125, RPL6P25, BHLHE23, PVALB, SMIM24, PAFAH1B3, PNMA5, PODXL2, RCOR2, KB-1269D1.8, MDFI, PABPC1L2B, RP11-490K7.1, CTD-2061E19.1, EEF1A1, DAZL, PARD6G, FAM163B, GUCA1A, BTF3P7,
ACTL6B, PRXL2B, KLHDC7A, ASCL2, HES3, RPL18P13, CALB1, RP11-28P17.3, DPPA5, FAM90A28P, CAMKV, DNMT3B, CRABP1, TUBB8P7, STMN2, CNIH2, FAM220CP, BNIP5, TGIF2, MAD2L2, EFNA3, RPRM, NKX6-1, PDPN, RPSAP28,
PIM2, CBLC, TRIM28, CRYGEP, ZBTB12, CPA2, RP11-388B24.4, SERPINA4, PHC1, CAPN6, RNASEH1P1, EFNA2, SOX2, RPSAP29, RP11-313E4.1, RP11-229A12.2, RP1-182O16.1, SYT4, SFRP5, POTEKP, NMU, RPL4P3, EGR4, MTND4P20, HMGA1P6,
RPS23P7, PCDHB18P, SOWAHB, RPL3P5, TMEM215, RPS4XP10, ITIH1, SERPINA12, KREMEN2, ISX, SPRR2F, AC068137.13, RPSAP25, FBL, TYMS, VSTM2B, GSTA2, SYT6, ECEL1P1, CTPS2, CDH1, RPS8P3, CARMIL3, HNF4A, SPINT2
